Organism: Homo sapiens
Source: miEAA, miRTarBase mature

microRNAs (14):
hsa-miR-1202 hsa-miR-216a-5p hsa-miR-216b-5p hsa-miR-330-3p hsa-miR-335-5p hsa-miR-3972 hsa-miR-4422 hsa-miR-4776-3p hsa-miR-5006-5p hsa-miR-515-5p hsa-miR-519d-5p hsa-miR-519e-5p hsa-miR-5695 hsa-miR-6835-3p

microRNA set: SDR16C5
